Organism: Rattus norvegicus
Source: Gene Ontology annotations
Aspect: biological process
Evidence codes: IBA biological aspect of ancestor; IEA electronic annotation; ISO sequence orthology

Genes annotated directly (3):
- Pank2: involved in, IEA; ISO
- Vnn1 (vanin 1): involved in, IBA; IEA; ISO
- Vnn3 (vanin 3): involved in, IBA; IEA; ISO

GO term: pantothenate metabolic process
The chemical reactions and pathways involving pantothenate, the anion of pantothenic acid, the amide of beta-alanine and pantoic acid. It is a B complex vitamin that is a constituent of coenzyme A and is distributed ubiquitously in foods.
Identifier: GO:0015939
Synonyms: pantothenate metabolism; vitamin B5 metabolic process; vitamin B5 metabolism
Parent terms: is a modified amino acid metabolic process; is a monocarboxylic acid metabolic process
